Disease: leukoencephalopathy-thalamus and brainstem anomalies-high lactate syndrome
Species: Homo sapiens
Database: GenCC gene-disease validity submissions
Identifier: MONDO:0013971

Genes (1):
- EARS2 (glutamyl-tRNA synthetase 2, mitochondrial): strong (autosomal recessive, Labcorp Genetics (formerly Invitae)) PMID:22492562 PMID:23008233; supportive (autosomal recessive, Orphanet) PMID:22492562 PMID:24501781
